Gene list: pde6a
Organism: Homo sapiens
Source: Harmonizome dataset GeneRIF Biological Term Annotations
Set type: biological term
Association: gene-biological term associations from literature-supported statements describing functions of genes
Measurement: association by literature curation
phosphodiesterase 6A, cGMP-specific, rod, alpha. This gene encodes the cyclic-GMP (cGMP)-specific phosphodiesterase 6A alpha subunit, expressed in cells of the retinal rod outer segment. The phosphodiesterase 6 holoenzyme is a heterotrimer composed of an alpha, beta, and two gamma subunits. cGMP is an important regulator of rod cell membrane current, and its dynamic concentration is established by phosphodiesterase 6A cGMP hydrolysis and guanylate cyclase cGMP synthesis. The protein is a subunit of a key phototransduction enzyme and participates in processes of transmission and amplification of the visual signal. Mutations in this gene have been identified as one cause of autosomal recessive retinitis pigmentosa. [provided by RefSeq, Jul 2008] (NCBI Entrez Gene Database, 5145)

Genes (4):
- CRX (cone-rod homeobox)
- NRL (neural retina leucine zipper)
- PDE6A (phosphodiesterase 6A)
- PDE6B (phosphodiesterase 6B)
